# negative regulation of blood vessel endothelial cell proliferation involved in sprouting angiogenesis

Organism: Rattus norvegicus
Source: Gene Ontology annotations
Aspect: biological process
Evidence codes: IEA electronic annotation; ISO sequence orthology

Any process that stops, prevents or reduces the frequency, rate or extent of blood vessel endothelial cell proliferation involved in sprouting angiogenesis.

Genes annotated directly (2):
- Mmrn2 (multimerin 2): involved in, IEA; ISO
- Thbs1 (thrombospondin 1): involved in, IEA; ISO

Genes annotated directly: involved in, ISO (17):
- Mir222 (microRNA 222)
- Mir322-2 (microRNA mir-322-2)
- Ngfr (nerve growth factor receptor)
- Mir342 (microRNA 342)
- Mir497 (microRNA 497)
- Pdcd10 (programmed cell death 10)
- Mir322 (microRNA 322)
- Mir26a1 (microRNA 26a-1)
- Mir361 (microRNA 361)
- Mir16-2 (microRNA 16-2)
- Dll4 (delta like canonical Notch ligand 4)
- Mir410 (microRNA 410)
- Mir193a (microRNA 193a)
- Mir503 (microRNA 503)
- Mir494 (microRNA 494)
- Mir15b (microRNA 15b)
- Mir503-2 (microRNA mir-503-2)

Genes annotated directly: acts upstream of, ISO (4):
Il12a, Il12b, Mir24-1, Mir24-2

Identifier: GO:1903588
Synonyms: down regulation of blood vessel endothelial cell proliferation involved in sprouting angiogenesis; down-regulation of blood vessel endothelial cell proliferation involved in sprouting angiogenesis; downregulation of blood vessel endothelial cell proliferation involved in sprouting angiogenesis
Parent terms: is a negative regulation of endothelial cell proliferation; is a regulation of blood vessel endothelial cell proliferation involved in sprouting angiogenesis
Regulates: negatively regulates blood vessel endothelial cell proliferation involved in sprouting angiogenesis
